Organism: Homo sapiens
Source: MSigDB 2026.2.Hs, GO biological process

Members (12):
AKT1 IL18RAP TICAM2 CASP4 CYLD PIK3R1 CLDN1 IL18 IL18R1 NLRP6 NFKBIZ PDGFB

Gene set: GOBP_RESPONSE_TO_INTERLEUKIN_18
response to interleukin-18
Exact source: GO:0070673
